# cell-cell junction assembly

Organism: Macaca mulatta
Source: Gene Ontology annotations
Aspect: biological process
Evidence codes: IBA biological aspect of ancestor; IEA electronic annotation; ISS sequence or structural similarity

The aggregation, arrangement and bonding together of a set of components to form a junction between cells.

Genes annotated directly (4):
- CDH2 (cadherin 2): involved in, IBA; IEA
- CDH5 (cadherin 5): involved in, IBA; IEA
- FLCN (folliculin): involved in, IEA; ISS
- PKP4 (plakophilin 4): involved in, IEA; ISS

Genes annotated directly: involved in, IEA (7):
CDC45 FLOT1 FSCN1 NR1H4 TLN1 TLN2 TRPV4

Genes annotated directly: involved in, IBA (19):
CDH1, CDH10, CDH11, CDH12, CDH13, CDH15, CDH17, CDH18, CDH19, CDH20, CDH22, CDH24, CDH26, CDH3, CDH4, CDH6, CDH7, CDH8, CDH9

Further genes annotated to more specific terms (67):
SMAD7, LSR, PAK2, UGT8, CLDN16, OCLN, CLDN25, GJD3, RAMP2, DSG2, PATJ, PKP2, CLDN18, F6Z8S4, ACTB, ESAM, ACTG1, DSG3, CD9, ECT2, CLDN10, CLDN1, POF1B, CLDN3, HIPK1,
TBCD, DLG1, GJB2, GJA5, FRMPD2, CLDN6, RHOA, CLDN8, CLDN15, NPHS1, ILDR1, CLDN7, JAM3, MPDZ, JUP, CLDN14, PKP1, CLDN11, CLDN24, GJB6, GJC1, WDR1, RAB13, CLDN22, MARVELD3,
GRHL2, MPP7, PRKCA, CLDN4, MARVELD2, CLDN19, PKN2, OCEL1, CTNNB1, PECAM1, VCL, PTPRO, CLDN23, PKP3, CLDN20, CNTNAP1, FBF1

Identifier: GO:0007043
Synonyms: intercellular junction assembly
Parent terms: is a cell junction assembly; is a cell-cell junction organization
Child terms with annotated genes: desmosome assembly (8); gap junction assembly (5); paranodal junction assembly (3); adherens junction assembly (10); filtration diaphragm assembly (2); apical junction assembly (42); tight junction assembly (43)
